Organism: Homo sapiens
Source: Harmonizome dataset GO Biological Process Annotations 2023
Set type: biological process
Association: gene-biological process associations from curated gene annotations
Measurement: association by literature curation

Genes (26):
ABCA8 ABCG5 ABCG8 APOA1 APOA2 APOB ARV1 CAV1 CD36 CETP GRAMD1A GRAMD1B GRAMD1C LCAT LDLR LDLRAP1 MSR1 NPC1 NPC1L1 NPC2 OSBP OSBPL2 OSBPL5 STARD3 STARD3NL
VAPA

Gene set: sterol transport
The directed movement of sterols into, out of or within a cell, or between cells, by means of some agent such as a transporter or pore. Sterols are steroids with one or more hydroxyl groups and a hydrocarbon side-chain in the molecule. (Gene Ontology, GO_0015918)
Link: http://amigo.geneontology.org/amigo/term/GO_0015918
